Gene list: Urticaria
Species: Homo sapiens
Database: Harmonizome dataset DisGeNET Gene-Disease Associations
Description: Urticaria is a kind of skin rash notable for pale red, raised, itchy bumps that might also cause a burning or stinging sensation. It is often but not necessarily caused by an allergic reaction. (Experimental Factor Ontology, EFO_0005531)
Link: https://www.disgenet.org/browser/0/1/0/C0042109
Set type: disease
Association: gene-disease associations curated from genetic association studies
Measurement: genetic association by data aggregation from genome-wide association and other genetic association studies

Genes (160):
ABI3BP, ACE, ADD2, ADGRE2, ADRB2, AGRP, AGXT, ALB, ALDH3A2, ALOX5, ANTXR2, ARSA, ARTN, BST2, CAPS, CASP10, CASP6, CAT, CBS, CCL8, CCR2, CCR5, CD28, CD38, CD63,
CD68, CD9, CFB, CHP1, COL17A1, COL1A1, COL5A1, COL5A2, CP, CREB5, CRHR1, CRP, CTLA4, CTSD, CXCL8, DGKG, E2F1, ELOVL4, ERCC2, ERCC3, ERCC4, ERCC5, F12, F3, FAS,
FASLG, FCER1A, FCGR3A, FCGR3B, FLG, FOXP3, GJB2, GJB6, GPX1, GRK6, GSTK1, GSTM1, GZMB, HDC, HLA-B, HLA-DPB1, HLA-DQB1, HLA-DRB1, HMOX1, HNMT, HP, HPGDS, ICAM1, ICOS, IFNG,
IFT43, IL10, IL13, IL18, IL18BP, IL1A, IL1B, IL24, IL2RA, IL31, IL33, IL6, IL6ST, INA, IRF1, ISG15, ISG20, ITIH4, KIT, KNG1, LRPPRC, LTC4S, LY96, MAP2, MAPKAPK3,
MARCHF1, MBTPS2, MEFV, METAP2, MPO, MVK, MYD88, NGF, NLRC4, NLRP12, NLRP3, NRSN1, OPRD1, OPRM1, PAK1, PCNA, PDCD1, PIGT, PIK3CA, PIK3CB, PIK3CD, PIK3CG, PLA2G4A, PLCG1, PLCG2,
PRKCD, PTGER1, PTGS2, PTPN22, RASGRP1, RBM45, RDX, SDHB, SDHC, SELE, SELP, SERPINA1, SERPING1, SF3B4, SLC20A2, SLCO6A1, SMOC1, SOD1, SOD2, SPINK5, SST, STAT1, SYK, SYN2, TGFB1,
TGFBR3, TMED2, TNF, TNFRSF11B, TPO, TPPP, TRPM8, VCAM1, WAS, WIPF1
